# abnormal effector t cell morphology

Organism: Mus musculus (genes given as human orthologs)
Source: Harmonizome dataset MPO Gene-Phenotype Associations
Set type: phenotype
Association: gene-phenotype associations from phenotyping studies of knockout mice
Measurement: association by various assays depending on phenotype

any structural anomaly of a differentiated T cell with ability to traffic to peripheral tissues and is capable of mounting a specific immune response (Mammalian Phenotype Ontology, MP_0002435)

Genes (383):
ABCB1 ABCG1 ABL1 ACKR4 ACP2 ACSL3 ADCYAP1 ADRM1 AFF1 AKAP9 ANPEP AP1G1 APOE ARHGEF6 ARID5A ARID5B ARL4D ASXL1 ATM B2M BACH2 BATF BBC3 BCL11A BCL11B
BCL2 BCL2L11 BCL6 BCL6B BCLAF1 BHLHE40 BHLHE41 BLNK BMF BTK C3AR1 CADM1 CARD11 CBFB CBL CCL13 CCL5 CCR1 CCR2 CCR4 CCR5 CCR6 CCR7 CD19 CD1D
CD247 CD274 CD28 CD3D CD3E CD3G CD4 CD40LG CD44 CD48 CD5 CD69 CD70 CD74 CD83 CD84 CD8A CD8B CDK5RAP2 CDK6 CDKN1A CDKN2A CHD2 CHD7 CHI3L1
CIITA CISH CLEC10A CLEC4G CLEC6A COL10A1 CORO1A CPAP CRLF2 CRTAM CTSV CXCL10 CXCR2 CXCR4 CYBC1 CYLD CYTIP DCK DCLRE1C DEF6 DGKZ DIAPH1 DLL1 DNAJC15 DOCK2
DOCK8 DUSP4 E2F1 EBAG9 EBI3 ELK4 ENTPD7 EPM2A ESR1 ETS1 FAS FBN1 FBXO7 FOXN1 FOXP2 FOXP3 G6PC2 GADD45B GADD45G GCLC GIMAP1-GIMAP5 GNAI2 GPER1 GPR15 GPR83
GRAP GRAP2 HAVCR1 HAX1 HCST HELLS HIVEP2 HLA-A HLA-DMA HLA-DOA HLA-DQA1 HLA-DQB1 HLA-G HMGN5 HNRNPLL HP1BP3 HTRA2 ICOS ICOSLG ID2 ID3 IER3 IFNG IFNGR1 IFNGR2
IGHM IL10 IL13 IL13RA1 IL15 IL15RA IL17A IL17C IL17F IL17RA IL1RN IL2 IL21 IL21R IL23A IL23R IL27 IL2RB IL2RG IL4 IL4R IL5RA IL6 IL6ST IL7
IL7R IL9R IRF1 IRF4 ITFG2 ITGAD ITGAL ITGAM ITGB2 ITGB7 ITK ITPKB JAK3 KAZN KDELR1 KIAA1549L KMT5B LAG3 LAIR1 LAT LBR LCK LCP2 LEP LEPR
LGALS3 LGALS9B LIG4 LRFN2 LY75 LY9 MAP3K14 MAP4K3 MAP4K5 MAPK8 MAPK9 MARK2 MAVS MCL1 MIR155 MMP19 MMP9 MPG MPZL2 MSI2 MTOR MYB MYSM1 NBN NCAPH2
NCKAP1L NCOA3 NCR1 NDFIP1 NDST3 NEDD4 NFATC2IP NFE2L2 NFIL3 NFKB1 NFKB2 NFKBIA NFKBIZ NKX2-3 NLRC5 NLRP3 NOD2 NOS2 NPY1R NR1D2 NR3C1 NUP98 P2RX5 PAX1 PBX1
PCSK1 PDCD1 PDCD1LG2 PEDS1 PGAP3 PIGR PIK3C2A PIK3CG PITX3 PKNOX1 PLA2G10 PLA2G2D PNP POLB PPM1D PPP3CB PPP5C PRKCH PRKCQ PRKDC PRMT3 PRSS50 PSMB10 PSMB11 PSMB9
PTCRA PTGER1 PTPN13 PTPN2 PTPN22 PTPRC RAG1 RAG2 RASA3 RASGRP1 RASSF2 RBBP7 RC3H1 REG3G REL RFTN1 RFX5 RGS3 RHBDF2 RHOH RNASE10 RNF8 RORC RPL22 RRAS
RSAD2 RUNX1 RUNX3 RUVBL2 RXRA S1PR1 SACK1G SASH3 SATB1 SCARF1 SEMA4A SEMA4D SERPINB9 SETD1A SETDB1 SETMAR SGMS1 SGPL1 SH2D1A SHARPIN SHCBP1 SIGLEC1 SIRT1 SIRT2 SIT1
SLC39A3 SLCO1A2 SMAD3 SP3 SPI1 SPNS2 SPTA1 ST8SIA1 STAT4 STAT5B STAT6 STK17B STK4 SYK SYTL1 TAP1 TAP2 TAPBP TBX21 TCF12 TCF3 TCF7 TESPA1 TGFB1 THBS1
THEMIS TICAM1 TIMMDC1 TMEM127 TNF TNFAIP3 TNFRSF21 TNFSF12 TNFSF15 TNIP1 TOM1L2 TOX TP53BP1 TPP2 TRIB2 TSLP TWSG1 TXNIP UNC13D UNC93B1 USP42 VAV1 VTCN1 WDTC1 WTAP
XRCC6 ZAP70 ZBTB1 ZBTB7B ZC3H12D ZEB1 ZNF175 ZNF335

Link: http://www.informatics.jax.org/searches/Phat.cgi?id=MP:0002435
